microRNA set: alpha-actinin binding (GO:0051393)
Species: Homo sapiens
Database: miEAA, GO Annotations indirect mature

microRNAs (118):
- hsa-miR-1-3p
- hsa-miR-103a-3p
- hsa-miR-1229-3p
- hsa-miR-1233-5p
- hsa-miR-1249-5p
- hsa-miR-125a-5p
- hsa-miR-1273h-5p
- hsa-miR-130a-3p
- hsa-miR-130b-3p
- hsa-miR-1321
- hsa-miR-133a-3p
- hsa-miR-1343-5p
- hsa-miR-136-5p
- hsa-miR-138-5p
- hsa-miR-142-3p
- hsa-miR-144-5p
- hsa-miR-149-3p
- hsa-miR-150-5p
- hsa-miR-155-5p
- hsa-miR-185-3p
- hsa-miR-18a-3p
- hsa-miR-192-5p
- hsa-miR-194-3p
- hsa-miR-204-5p
- hsa-miR-208a-3p
- hsa-miR-208b-3p
- hsa-miR-20a-5p
- hsa-miR-20b-5p
- hsa-miR-211-5p
- hsa-miR-2110
- hsa-miR-215-5p
- hsa-miR-218-5p
- hsa-miR-222-3p
- hsa-miR-24-3p
- hsa-miR-26b-5p
- hsa-miR-27a-3p
- hsa-miR-27b-3p
- hsa-miR-29a-3p
- hsa-miR-30a-5p
- hsa-miR-30b-3p
- hsa-miR-3147
- hsa-miR-3150a-3p
- hsa-miR-3175
- hsa-miR-324-3p
- hsa-miR-335-5p
- hsa-miR-34a-5p
- hsa-miR-3689a-3p
- hsa-miR-3689b-3p
- hsa-miR-3689c
- hsa-miR-3714
- hsa-miR-3925-3p
- hsa-miR-3938
- hsa-miR-423-5p
- hsa-miR-4270
- hsa-miR-4271
- hsa-miR-4283
- hsa-miR-4300
- hsa-miR-4425
- hsa-miR-4433b-3p
- hsa-miR-4441
- hsa-miR-4487
- hsa-miR-4489
- hsa-miR-4492
- hsa-miR-4498
- hsa-miR-4505
- hsa-miR-450a-2-3p
- hsa-miR-4510
- hsa-miR-4725-3p
- hsa-miR-4728-5p
- hsa-miR-4731-5p
- hsa-miR-4739
- hsa-miR-4747-5p
- hsa-miR-4755-5p
- hsa-miR-4756-5p
- hsa-miR-4780
- hsa-miR-488-3p
- hsa-miR-5001-5p
- hsa-miR-5006-3p
- hsa-miR-515-5p
- hsa-miR-5196-5p
- hsa-miR-519e-5p
- hsa-miR-5591-5p
- hsa-miR-5681a
- hsa-miR-5787
- hsa-miR-605-3p
- hsa-miR-6127
- hsa-miR-6129
- hsa-miR-6130
- hsa-miR-6133
- hsa-miR-615-3p
- hsa-miR-623
- hsa-miR-6726-5p
- hsa-miR-6730-5p
- hsa-miR-6754-5p
- hsa-miR-6763-5p
- hsa-miR-6778-5p
- hsa-miR-6779-5p
- hsa-miR-6780a-5p
- hsa-miR-6780b-3p
- hsa-miR-6780b-5p
- hsa-miR-6783-5p
- hsa-miR-6785-5p
- hsa-miR-6791-5p
- hsa-miR-6797-5p
- hsa-miR-6799-5p
- hsa-miR-6808-5p
- hsa-miR-6810-5p
- hsa-miR-6825-5p
- hsa-miR-6857-5p
- hsa-miR-6883-5p
- hsa-miR-6893-5p
- hsa-miR-7106-5p
- hsa-miR-762
- hsa-miR-766-3p
- hsa-miR-766-5p
- hsa-miR-920
- hsa-miR-939-5p
- hsa-miR-940
